# positive regulation of viral genome replication

Organism: Homo sapiens
Source: Harmonizome dataset GO Biological Process Annotations 2023
Set type: biological process
Association: gene-biological process associations from curated gene annotations
Measurement: association by literature curation

Any process that activates or increases the frequency, rate or extent of viral genome replication. (Gene Ontology, GO_0045070)

Genes (30):
- ADAR (adenosine deaminase RNA specific)
- ADARB1 (adenosine deaminase RNA specific B1)
- CCL5 (C-C motif chemokine ligand 5)
- CD28 (CD28 molecule)
- CNOT7 (CCR4-NOT transcription complex subunit 7)
- DDB1 (damage specific DNA binding protein 1)
- DDX3X (DEAD-box helicase 3 X-linked)
- FKBP6 (FKBP prolyl isomerase family member 6 (inactive))
- GBP7 (guanylate binding protein 7)
- HACD3 (3-hydroxyacyl-CoA dehydratase 3)
- IFIT1 (interferon induced protein with tetratricopeptide repeats 1)
- LARP1 (La ribonucleoprotein 1, translational regulator)
- NR5A2 (nuclear receptor subfamily 5 group A member 2)
- PABPC1 (poly(A) binding protein cytoplasmic 1)
- PDE12 (phosphodiesterase 12)
- PKN2 (protein kinase N2)
- PPARA (peroxisome proliferator activated receptor alpha)
- PPIA (peptidylprolyl isomerase A)
- PPID (peptidylprolyl isomerase D)
- PPIE (peptidylprolyl isomerase E)
- PPIH (peptidylprolyl isomerase H)
- RAD23A (RAD23 nucleotide excision repair protein A)
- SRPK1 (SRSF protein kinase 1)
- SRPK2 (SRSF protein kinase 2)
- STAU1 (staufen double-stranded RNA binding protein 1)
- TARBP2 (TARBP2 subunit of RISC loading complex)
- TMEM39A (transmembrane protein 39A)
- TOP2A (DNA topoisomerase II alpha)
- TOP2B (DNA topoisomerase II beta)
- VAPB (VAMP associated protein B and C)

Link: http://amigo.geneontology.org/amigo/term/GO_0045070
